microRNA set: GO0071277 cellular response to calcium ion
Species: Rattus norvegicus
Database: miEAA, miRWalk GO mature

microRNAs (1):
- rno-miR-1-3p
